Organism: Homo sapiens
Source: Harmonizome dataset Klijn et al., Nat. Biotechnol., 2015 Cell Line Gene Expression Profiles
Set type: cell line
Association: gene-cell line associations by differential expression of gene across cell lines
Measurement: gene expression by RNA-seq

High expression (1442):
KLHL7, DEGS1, FBXO28, MTERF4, NVL, FLJ37035, LOC283038, HNRNPF, NDFIP1, HADH, FH, ZNF30, TRMT10C, OAZ3, GGPS1, STX6, TMEM183BP, PPA2, NUP42, YTHDF2, NIPSNAP2, HOXB9, GTF3C1, MACO1, COP1,
GNPAT, CYB5A, GPNMB, CARHSP1, PHYH, CFAP184, NANOS1, ADCK2, HNRNPK, ZNRF2, FRAT2, ARHGEF3, ADSS2, RMI1, CNIH4, KDM5B, HOXB7, TDRKH, REEP1, LOC100505666, ATG10, SNRNP25, POGK, DYNLT1, KLHDC9,
DBI, ALDH9A1, MOB4, ZNF669, FAM185A, PEX19, CBX3, PPIG, AGGF1, EFNA4, KLF11, PIK3R1, MIR1291, ARV1, KNOP1, THUMPD1, PRDX3, AP4M1, CLN3, ATP6V0E2, GABARAP, METTL18, FOSB, PCNA, EFNA3,
PALB2, HBP1, SETMAR, CASC2, ZNF217, SERPINI1, DCST1, RABIF, JPT2, ABHD5, ARL6IP1, LAMTOR2, EIF4EBP2, PBX1, TCAIM, IFT70B, LIN9, EHF, INTS12, POMZP3, SNX27, H3-3A, GUSBP15, ID2, PGBD2,
SCARB2, RAB29, CD164, TADA1, GLRX2, IFT70A, SNORA2C, CDIPTOSP, LDAF1, MPC2, SLC60A1, CSPG5, ANGEL2, SLC30A9, ZBTB7B, TRAPPC3, PAGR1, CREB3L4, ENSA, PIGM, NMRAL1, TMEM150C, MDH1B, XRCC5, TMEM183A,
NSF, CCNO, NIM1K, MED31, RHOB, FBXO25, ADNP, SELENBP1, PDE8B, ELMOD2, ARPP19, GPBP1L1, TMEM62, LRRCC1, SANBR, LYSMD1, NEK11, GDE1, COG2, PRUNE1, LOC728323, RBBP9, ALDH4A1, DTL, CFAP45,
REEP6, CDKN1B, TFAP2A, UBTD2, PEX11A, MIPEPP3, DCTN5, TIGD3, TMTC4, SAYSD1, PPP2R5A, INTS15, ACVR2B-AS1, COPG2, PDCD4, ERGIC1, IRF2BP2, RBBP5, NFYB, IPO9, TSTD1, NECAB3, MT-CO2, STMP1, RPS6KA5,
MARCHF5, TMCO1, ABRACL, COMMD7, RAB4A, SRP9, TIPRL, FIRRM, SUCO, FASTKD5, ZNF480, FNBP1L, CCSAP, HILPDA, NTAN1, KIFAP3, MIMS2, SMKR1, SLBP, LEKR1, C2orf15, HEBP2, DKFZP586I1420, MRPS14, GSTCD,
NDUFA5, SPATA7, CACNB3, ZNF205-AS1, RBM15B, CRNKL1, DCAF6, PIGU, KANSL1-AS1, LOC148709, SNRK, INTS7, FGD5-AS1, SP6, NDUFB1, IFTAP, MPZL1, FLAD1, AKAP1, PMVK, ARHGAP24, AS3MT, NSL1, SUFU, TMEM186,
BROX, NDUFB4, CCDC149, PHF14, ZMYND10, TCEA3, LNX1, LINC00933, SPHAR, CENPU, SLC16A14, MSH6, CABLES2, LOC100294033, NAA60, PAQR4, IP6K2, SNRPE, ZNF664, PRCC, ULK2, SAP30L, COMMD10, TGIF2, DARS2,
UFC1, VPS45, LOC283588, UBE2T, ENAH, METTL13, PDCD10, C1orf53, BORCS7-ASMT, NUP133, BCDIN3D, LOC100506207, CDC42, KAT14, LTAP1, MGST3, SPRTN, RTF1, CSRNP1, CERS6, PLEKHF2, SLC25A24, PPP1R8, MACIR, ARL6IP5,
DHX9, DENND10P1, PEX13, CCT6B, H3P6, MEX3A, GGCT, PLCH1, FAM20B, E2F1, NFIX, DCTPP1, TMEM123, HDAC2, MRPL24, SETD9, PEX11B, SPG21, CALM2, SEM1, LOC145837, MIR4680, SLC25A44, LOC100289495, NENF,
ERI2, UPRT, HAUS1, ZNF672, ARPC5, PMF1, ELF2, MRPS33, ZNF32, ZNF695, G3BP2, DNAJC28, TIMM17A, ZNF28, WSB2, ZSCAN16, ZNF138, CDCP2, TAF11, WEE2-AS1, FSAF1, CNPY4, NUDT8, PIGC, COMMD3,
SCAF8, ILF2, BCDIN3D-AS1, AK9, TOMM20, SDHAF4, SNORA71E, TOM1L1, TDP1, GPBP1, MFSD6, SCAMP1, VASH2, EFCAB11, DNAJC17, EMP2, IARS2, APH1A, TMEM9, SRSF3, CCDC87, MIR4695, ERV3-1, SBK1, FPGT,
BTF3L4, ZNF552, ARFIP1, COMMD3-BMI1, ZNF680, PITPNA, VPS26B, COQ7, UBE2N, ZDHHC13, ZNF468, TBCK, NDUFAB1, ALG1L1P, MFSD2A, DHTKD1, TAF1A-AS1, ISOC1, NECTIN4, CDC42SE1, ZNF207, GNMT, RHBDL3, C18orf32, KBTBD4,
IFT52, ORAI1, CCDC121, PANK1, BBIP1, NODAL, ALG6, DYNLT2B, TMEM144, LOC100505991, NAXE, PMF1-BGLAP, ZNF561, BOK, ZNF253, ATP5MF, ZNF687, H2AZ2, LSM5, BMI1, FMO5, CCDC126, NCOA5, IDH2, NIPSNAP3A,
VPS50, MT-ATP8, GPR160, TMEM209, HSD17B6, ACBD6, DUSP16, CENPS, TYW1, DNAJC1, ZNF143, ZNF792, SPATA17, IRX5, TRIM26, KGD4, LCMT2, VSIG10, TMEM168, ZNG1A, ZNF213, TMEM254, MYO6, GKAP1, TP53TG1,
TP53BP2, UBE2Q2, ARL8A, PNRC1, PEBP1, GPATCH2, SYPL1, RIBC1, PARP1, ZNF396, ESCO2, CTBP1-DT, ARFGEF3, TBC1D10B, SMAD1, NDUFS2, STMN1, BPNT1, ZBTB41, FAXC, LSM14B, RBBP6, CLUL1, ZNF627, DBF4,
PIGF, CCDC30, DHX15, NRAV, PPP1CB, RWDD1, RBM34, ANKS1B, YIPF1, VPS37C, CGNL1, PHF20, METTL9, SGPL1, BPHL, VPS72, SMARCC1, HINT1, DDX59, ZNF91, MTRES1, BBOF1, ARF1, SLC35F6, PAXIP1,
GLYR1, BCLAF1, PRORP, UBE2Q1, ARL15, SAC3D1, TRMT1L, AMD1, NEK2, ATG7, RBBP4, C1orf56, TMEM106C, CDK5, PDCL, ZNF354A, CASD1, NYNRIN, UBE2I, SAT2, GSR, LRRC27, RNF11, TMEM219, DLG5-AS1,
TTC13, ECI2, MATR3, TMEM86A, FBXO3, STAU1, MTA3, MEAF6, SMARCE1, UBA3, USP21, MTIF3, ZNF713, TMEM192, BPGM, MIR4800, SOX4, PDXDC1, SMUG1, MIR1244-1, RRP15, SAP30, ZNF92, LUC7L2, PDS5A,
ZNF410, NET1, TRIM36, STRN, FAM117B, AK4, CNOT8, MKRN1, DYRK1A, ZNF487, DNAAF8, HSPE1-MOB4, CAND1, LOC100129484, ARHGAP10, RUSC1, CENPS-CORT, CACFD1, GALNT11, GRIN1, CNIH2, RNF146, GINS1, ZRANB1, VGLL4,
TOP1, ADAM15, CERS4, TRIM4, MED28, SLC3A1, TMEM64, FAM76A, ZFYVE21, SMIM14, CBX1, CNOT6, CLDN4, TINF2, MED11, ATP6V1E2, SOAT2, FPGT-TNNI3K, SPIDR, MIS12, CCNG2, DENND10, NAAA, LRIG1, COA3,
NIT2, PRPS2, RAB14, IER2, SPEF1, KCTD3, SWT1, FRAT1, PIK3R3, SYDE2, CCNE2, KIAA1328, PEX7, FLJ41757, TPM3, LGALS8, SRSF7, BLTP3B, TRAPPC13, MORN2, SNAPIN, SFXN2, UBOX5-AS1, ING1, DCAF12,
LOC81691, LZTFL1, ATP5MF-PTCD1, CNFN, LOC100133091, ZNF747, KIAA0825, ZNF678, IGSF9, SYNC, DERA, SP3, RO60, ING2, MRFAP1L1, ARF5, CPSF6, FKBPL, MAPKAPK2, NDUFS5, METTL25B, SLC25A35, FAM110A, RNF103, CNOT10,
FAM86JP, RALGAPB, RPRD2, EDARADD, SNORA68, LOC100287896, THUMPD3, ZCWPW2, SNRNP35, DSTN, LYRM1, YWHAQ, SMIM26, NDUFAF1, TSPAN13, DAP3, UQCRC2, MIA3, KYAT3, CDC73, CCP110, UMPS, HMGB1, MT-ATP6, CSTF1,
LEO1, CREG1, FAM13A-AS1, DTNB, FARS2, NME7, ANO10, BCL9, LOC100630918, KIAA1143, UHMK1, SLC35D4, AKAP3, DLD, GORAB, MIR4742, LIAT1, PPP4C, MT-CO1, CENPF, STX17-AS1, ADCY10, TMEM165, ICA1, HARBI1,
TMEM248, PTMA, ETFDH, TSPYL1, FBXL17, CISD3, ISG20L2, NUCKS1, BRME1, DIRAS1, FAM111B, SSBP1, MIR3917, PAXIP1-AS2, WDR26, WTAP, ING4, USP7, SSR4P1, CENPL, NT5DC1, BSX, YAE1, FAM131B, TBC1D30,
IER3IP1, PPP1R7, ALDH3B2, PCAT6, ASAP3, PRRG4, TMEM9B, YWHAE, EXD2, TTC9, FOS, ZNF254, BCOR, IFT22, CIART, VPS26A, RHOU, HES1, TMEM50A, ZSWIM7, NDRG3, C2orf69, MINDY4, TEAD2, TRPS1,
ELAPOR1, PSMC2, SDHC, AIDA, CHCHD4, POLR3F, TEX56P, PLPP6, CPT2, PBRM1, IQCE, AP1AR, PARN, SRD5A3, ASF1B, PKD2L2, METTL25, RNF32, HNRNPA1P10, LBR, YWHAB, KATNBL1, GPR137C, PSMA2, FTCDNL1,
MARCKSL1, LPGAT1, EIF2AK1, RANGRF, DOP1B, FAM149B1, FCHO2, NR1I3, TMEM256, RND1, SAR1B, MIR3620, MRPL44, NXT1, ZNF670, LSM2, CSTF2T, MMAA, PPM1B, CETN2, CDK19, SHOC2, PYGO2, SPACA9, SMPDL3B,
C1orf198, FAM86EP, MIER3, GATA2, LOC728024, FAM13A, ABCD3, TNKS2-DT, MRTFB, AOX2P, SNRNP27, PRDX2, RFC2, SNORD89, GTF2H5, REPS2, TBC1D20, ARID4B, STRA13, DNAAF2, LAMTOR4, SLC44A4, BAG5, MBLAC1, SMCO4,
SLC25A18, SUMO1, LNPK, CFAP221, DNTTIP2, PET100, LRRC40, DECR2, SAMTOR, SMC3, LOC401068, RNF141, EFNB3, SLC39A9, ATP1B1, HSD11B1L, ZNF425, ARL3, AK8, FIGNL1, NUSAP1, ZNF611, RHPN1-AS1, LOC729162, TMC5,
CASP6, HSD17B4, MED18, EPHB4, MAZ, C3orf38, MKKS, COXFA4, CACYBP, SMIM11, DENND1B, PDS5B, SF3B1, SEC22C, TMEM232, ZNF554, TXNDC16, RHNO1, DYM, COX7C, C7orf25, RHCE, MESP1, SEPHS2, ZNF181,
CEP70, INMT-MINDY4, CORT, C11orf58, FBXO16, TMPO, INIP, TLE3, GSPT1, KCNE2, ENC1, LARP7, TRUB1, LOC100507258, RAB3D, CHMP2B, KMT2E, MYCBP, SH3YL1, LYPLAL1, NCOA6, BAZ1A, GJA9-MYCBP, COX7A2, ICE2,
MOSPD3, RMND5A, PSPN, MT-ND6, ZNF668, TBCE, CAMSAP2, RPGRIP1, OSER1-DT, POLR3K, OLFM2, AFTPH, TXNDC17, IDH1-AS1, CYP1A1, ZSCAN21, TRIM3, FAM120A2P, FUNDC1, ZNF836, RUMY1, MPHOSPH10, SIRT1, SHLD2, SLC2A13,
PLAA, WAC, MEX3B, TMSB10, ABCC11, SNN, ZNF688, SLC30A5, PRDX1, APLN, MCIDAS, DNAAF4, ATP5PF, ACAT1, JADE3, HYLS1, TMA7, PACRGL, SLC25A40, FAR2, HNRNPU, ZNF24, HECA, RPP38, CCDC6,
PIN4, DCLRE1A, HAX1, TOB1, ZNF830, AAR2, CUL3, UMAD1, MTURN, FLVCR1, FUT8, SEC63, GSTA4, AMZ2P1, TRIAP1, FBXO15, HPF1, EEIG2, IL17RB, KLRG1, SLC18A2, LOC100129148, SKP1, SUMO2, CDR2,
RAB25, KRABD5, OPRL1, PIAS2, UBE2K, RNF2, TP53INP2, LINC01011, TMEM59, EFCAB7, TMEM38B, CEBPA, ALG14, SNTA1, RNF32-DT, SLC50A1, MED7, NAP1L4, LOC493754, SNED1, EFL1, GET3, CRABP2, LOC100506679, PER3,
MRPL9, SRSF1, SPDYA, TRA2A, MCUB, MIR3658, TAF5L, TMEM88, MTERF2, SNORD118, ST3GAL5, SNAP47, C5, EXOC4, VAMP4, PAIP2B, DYNC2I2, FBXL19-AS1, NABP2, DNAJC8, MYBL2, DYNC1LI1, TP53I11, LRRC46, PGRMC2,
FIG4, BRK1, PRSS27, TMEM254-AS1, ACSL1, HOMEZ, SNORD42A, PI4KB, RNF38, SEC11A, MACROH2A1, TRIM24, ZBTB18, MTX2, MBD2, FBXL22, LPAR2, AP5M1, PURB, PCNA-AS1, PRDM4, ZNF93, ETFBKMT, EPB41L4A, CTNNA1,
SETDB1, GTF2H2C, BCL7C, UQCC6, SYNCRIP, OSCP1, HYAL3, LCT, LINC00852, RUFY1, B4GALT3, PPP3R1, SNORD4B, INTS14, AIF1L, VPS37D, C4orf36, TTLL9, MIPEP, CALM1, PAFAH1B3, ATXN7L3B, CDC26, RMI2, ZNF770,
NFATC2IP, ZNF493, TMBIM4, FAM204A, NFIB, LOC100506985, TPGS2, C6orf62, DCK, ZNF613, HNRNPLL, TM9SF3, USP42, GPR156, CYB5D2, FAM241B, MMUT, C9orf152, GPD1L, ABHD6, RAB3GAP2, ENOPH1, IFT81, MAP2K4, ZNF599,
ACTL6A, LAPTM4A, LMBR1, PDE6D, SPA17, TATDN2, LRRC75B, CEP57L1, FSIP1, TEX9, CUL1, FDPS, PIH1D2, WEE1, SCYL3, ATRAID, CASP8AP2, TDRD3, DESI2, CHAF1B, IRF2BPL, FBXO22-AS1, ZBTB42, LNX2, GPD2,
HNRNPA2B1, TSGA13, RYBP, SMPDL3A, MIOS, NR4A2, FAH, SEPTIN3, LDLRAP1, JTB, THOC1, SMIM15, PAK6, DNMT3B, RAB18, C1QTNF9B, BRD3, RYK, RAG2, NFIA, KCTD6, ALG8, COG7, MDH2, SNX14,
PLEKHO1, ELF3, ZYG11B, SC5D, UBN1, RBM8A, TRMT61B, RIMKLA, IFT88, PPCS, SCP2, NDUFB10, PRR14, SNHG28, COX6B1, ATOSA, XBP1, DDX23, GTF2E2, TET2, CDK13, GPR62, ARRDC3-AS1, ZNF263, LIG3,
SCNM1, ZNF398, TIMM8B, LOC100507217, PSEN2, CDKN2AIP, CSNK2A3, TTC39A, CADPS2, ZNF701, ZNF561-AS1, SPATS2, ZNF721, PMPCB, PDE7A, KLHDC3, EPN3, ZNF681, TMEM33, NUP205, EXPH5, MIR1227, KMO, FBXL5, RPSA2,
TNFAIP8L2-SCNM1, SPDYE3, THOC7, ZNF768, KDM7A-DT, RNF103-CHMP3, MT-TP, ROGDI, FAM151B, DDX5, ALDH2, TESK2, PAPSS1, PPP4R2, EXOC1, ZNF57, SVBP, SEMA3F, MOCS3, RPRD1A, CRLS1, RNF5P1, LGALS8-AS1, RNF138, BBS9,
GTF2E1, TSNAX, ZFP36L2, ZNF35, EFNA1, LINC01003, WASL, KDM2B, ZNF862, CHCHD1, MBTD1, ARFIP2, ZNF815P, PET117, NUBP2, ZNF195, APPL2, LMBRD1, RUSC1-AS1, BCL2L11, PMS2P5, PRKAR2B, LCMT1, EPM2AIP1, GATAD2B,
TOP2B, DSN1, GARNL3, MGME1, LOC100130027, UBE2R2, ALKBH5, TMBIM6, FAM220A, NEURL1B, GCSHP3, GSKIP, CD24, PARG, ZNF732, LOC100506606, TOR1AIP1, MSL1, ACTR6, TMEM106B, ZNF596, XRN2, RWDD2A, CFAP206, ZNF600,
PIERCE1, FAM86C2P, PTPRA, STON1, ELAVL1, GCH1, CIAO3, INCA1, PIP5K1A, PITPNA-AS1, PIGN, CBR3-AS1, GEMIN8, FASTKD2, TTC3P1, RRM1, LOC100294145, ZNF117, FUS, MPP7, YWHAG, GNG4, RAC1, INSIG1, GOLPH3L,
RAB5B, TENT5B, IFT46, LOC100132272, EIF2D, CLGN, MARVELD2, FOXN3-AS1, PADI2, SNRPB2, SAMD15, ARPC1A, PHF23, ZNF845, MAFG-AS1, SPATA13, TRAK2, RABEP1, DNASE2, SMAD4, GMPS, TMEM81, PCOTH, RTN3, LYSET,
NIF3L1, MELK, FREY1, FLJ21408, TBC1D15, SINHCAF, RRAGD, SPTLC2, TXNL1, TOPORS, FHDC1, TRIM11, NFS1, RALA, CAPRIN1, PTGES3, SUMO1P3, TASOR, UBR7, B3GAT2, SCD, IFT54, SGO2, SMARCA5, TRIM45,
OSER1, OCLN, SS18L2, OPN3, MCM9, PARD6G, TMEM218, PFDN5, TOMM7, SUCLG2, NUDT9, WAC-AS1, RNF24, ZNF670-ZNF695, CISH, PEX11G, CAMTA1, EPB41L4B, GNRH2, MSH2, ROCK1P1, EGF, SLC15A2, FANCF, MRPS26,
ARF6, BEND3, TAPT1, MISO1, KTN1, PPP2R2D, ZNF85, MIR1244-2, COX18, SEC23B, CCNI, EPHB3, TM7SF2, CSRNP2, STKLD1, FANK1, RAB27B, SNAP23, UBB, CHCHD2, SMIM22, TAB2, SLC25A13, PDSS2, MAN1C1,
FAM13B, SNPH, RPL34, APPL1, SSX2IP, MBD4, STAP2, POLI, ZNF576, CCDC125, EEF1AKMT1, GMCL1, CNNM3-DT, FOXO3, RHEB, BAZ1B, ZNF765, RCOR3, PPP2R3A, SRPK2, CCDC90B, CLCC1, IPMK, IAH1, PTGR3,
RAB6A, MIR4647, SEC24B-AS1, INTS9, GNRHR2, DCAF1, SVIP, PRR19, GRHL1, ZNF322, TOMM40L, IMPDH1, TXNL4A, PANX1, RABL3, POGZ, MIR3682, RIMKLB, SPPL2A, DEXI, KHDRBS1, KATNBL1P6, NACA2, CCDC167, CRBN,
TTC19, ZIC2, IRAK4, MRPL50, CBFA2T2, COPS9, CASP2, DLX4, ZFAND4, ZNF808, LMNB1, ZNHIT3, LSM3, LOC100128908, SRP54, ERBB3, ARL4D

Low expression (181):
LOC283922, CCDC93, TXNL4B, UPF1, PISD, IMP4, ACAD11, NIFK, MIR1304, E2F4, RRP7BP, NPHP3-ACAD11, RAB3GAP1, CACNB2, LPCAT4, PPP2R2A, LTO1, POLDIP3, ZC3H7B, DHX38, GLG1, ZNF484, RANGAP1, TAF2, PDPR,
USP24, C22orf39, PILRA, GPR135, SMG9, LOC100289230, VPS4A, ANP32E, SFI1, ADD3, SNORD94, OCLM, SNORA1, NAT9, IRF9, CCNT2, DDX19A, TAF1C, NEB, CYP2D7, ATF4, CHD9, LOC100128653, LMO4, PES1,
CSNK2A2, SERHL2, FAM91A1, SNORD14E, NRAS, ORC6, SKAP2, HMG20A, CPSF1, HDAC10, SMPD4, PLEKHG4, USP36, SART1, SLC12A4, MSRA, TRAF3, LCAT, FBXO31, WDR59, PI4K2A, NIFK-AS1, OSBPL3, UGGT1, ACO1,
PEAK1, NFAT5, GUCA1B, HLA-G, AARS1, CATSPERQ, MIEF1, URB1, VAC14, LRCH1, FBXO7, SLC9A6, ADSL, POFUT2, ZNF222, PPM1F, YEATS2, SNORD43, TPT1-AS1, SMURF1, RIPOR1, GOLGA8A, PARGP1, PLEKHM1P1, CCNDBP1,
AMMECR1L, SPECC1L, UTP23, HSD17B11, SPOCK2, KANSL3, IRS1, RANBP10, DCAF15, SNORD14D, RRP7A, PLB1, FAM168B, MARVELD1, ZDHHC8, LOC100129215, POU6F1, RPTOR, ZKSCAN8, CIAO2B, MTBP, SNORD104, ZFC3H1, SLC7A5P1, SLC6A6,
SPG7, ASCC2, LONRF1, YARS1, CYB5R3, DLG4, ATP2B4, GOLGA8B, COG3, TNFRSF13C, SNORD75, IL27RA, SBF1, CDHR5, TSPAN3, SNORA57, HNRNPA1L2, EDC4, NOB1, CLDN20, PALS2, LENG9, DDX54, WDR4, TRABD,
TMEM120B, MED15, ZNF780A, GIPR, CENPT, SP140, HLA-H, SNORA73A, CTU2, USP11, ERCC3, VPS9D1, CDK5RAP3, HSF1, ZNF585B, PDXK, ZDHHC2, UBA5, CDK6, C20orf144, TMEM208, EWSR1, HIC2, COX19, TUBGCP6,
MAP7D3, CCDC88A, LINC01311, NEIL1, ANKRD11, MTHFD1L

Gene set: CAL-148
disease: adenocarcinoma, breast (Cell Line Ontology, CLO_0002181)
